glucose 6-phosphate metabolic process
Macaca mulatta, Gene Ontology annotations

The chemical reactions and pathways involving glucose 6-phosphate, a monophosphorylated derivative of glucose with the phosphate group attached to C-6.

Identifier: GO:0051156
Synonyms: glucose 6-phosphate metabolism
Parent terms: is a organophosphate metabolic process; is a carbohydrate derivative metabolic process
Child terms with annotated genes: pentose-phosphate shunt (12)
Aspect: biological process
Evidence codes: IBA biological aspect of ancestor; IEA electronic annotation

Genes annotated directly (4):
- pgi: involved in, IBA
- GPI (glucose-6-phosphate isomerase): involved in, IEA; IBA
- HK1 (hexokinase 1): involved in, IBA
- G6PD (glucose-6-phosphate dehydrogenase): involved in, IEA

Genes annotated directly: involved in, IBA; IEA (4):
- GCK (glucokinase)
- HK2 (hexokinase 2)
- HK3 (hexokinase 3)
- HKDC1 (hexokinase domain containing 1)

Further genes annotated to more specific terms (11):
- SHPK (sedoheptulokinase)
- RPIA (ribose 5-phosphate isomerase A)
- H6PD (hexose-6-phosphate dehydrogenase/glucose 1-dehydrogenase)
- TALDO1 (transaldolase 1)
- PGD (phosphogluconate dehydrogenase)
- PGLS (6-phosphogluconolactonase)
- PRPS2 (phosphoribosyl pyrophosphate synthetase 2)
- RPE (ribulose-5-phosphate-3-epimerase)
- RBKS (ribokinase)
- IDNK (IDNK gluconokinase)
- TKT (transketolase)
